Organism: Danio rerio
Source: ZFIN single-gene phenotypes, by affected structure or process
Aspect: zebrafish anatomy
Further genes annotated only to more specific terms: 644

Genes whose perturbation gives this phenotype (23):
- abcc5 (ATP binding cassette subfamily C member 5): (has fewer parts of type nucleate erythrocyte) WT + MO1-abcc5 ZDB-PUB-140520-10; (has fewer parts of type nucleate erythrocyte) cz3325Tg + MO1-abcc5 ZDB-PUB-140520-10
- ak2 (adenylate kinase 2): (apoptotic process increased process quality) ak2<hg16/hg16> ZDB-PUB-150708-3; (apoptotic process increased process quality) ak2<hg14/hg14> ZDB-PUB-150708-3; (apoptotic process increased process quality) EKW + MO2-ak2 ZDB-PUB-150708-3; 2 more
- apcdd1l (APC down-regulated 1 like): (increased distribution) WT + MO1-apcdd1l + MO4-tp53 ZDB-PUB-200423-9; (increased distribution) apcdd1l<x60/x60> ZDB-PUB-200423-9
- asxl1 (ASXL transcriptional regulator 1): (physical object quality) asxl1<zdf34/zdf34> ZDB-PUB-190509-2
- cd248b (CD248 molecule, endosialin b): (hemoglobin spatial pattern) AB + MO1-cd248b ZDB-PUB-190828-7
- crcp (CGRP receptor component): (posterior region increased amount) crcp<hkz8/hkz8> ZDB-PUB-160507-8; (posterior region decreased amount) crcp<hkz8/hkz8> ZDB-PUB-160507-8
- cxcl12a (C-X-C motif chemokine ligand 12a): (vasculature increased amount) pd27Tg; zf741Tg + MO3-cxcl12a ZDB-PUB-170419-6
- ddx46 (DEAD-box helicase 46): (posterior region decreased amount) ddx46<hi2137Tg/hi2137Tg> ZDB-PUB-130605-3
- gata1a (GATA binding protein 1a): (decreased amount) AB + MO1-gata1a ZDB-PUB-140724-10
- gba1 (glucosylceramidase beta 1): (has fewer parts of type thrombocyte) la2Tg + MO2-gba1 ZDB-PUB-141019-3; (has fewer parts of type nucleate erythrocyte) sd2Tg + MO2-gba1 ZDB-PUB-141019-3
- irf4a (interferon regulatory factor 4a): (leukocyte increased amount) hkz04tTg + MO1-irf4a ZDB-PUB-150825-50; (leukocyte increased amount) irf4a<ioz3/ioz3> ZDB-PUB-150825-50; (increased amount) irf4a<ioz3/ioz3> ZDB-PUB-150825-50
- kdm1a (lysine demethylase 1a): (decreased amount) kdm1a<it627/it627> (AB) ZDB-PUB-151030-7
- mmp2 (matrix metallopeptidase 2): (posterior region decreased amount) WT + MO1-mmp2 ZDB-PUB-170419-6
- naca (nascent polypeptide associated complex subunit alpha): (cell death increased occurrence) naca<t30953/t30953> ZDB-PUB-150929-13
- nol9 (nucleolar protein 9): (nucleate erythrocyte absent) nol9<sa1022/sa1022> ZDB-PUB-151202-3
- notch1a (notch receptor 1a): (decreased amount) notch1a<bns135/bns135> ZDB-PUB-180118-12
- notch1b (notch receptor 1b): (decreased amount) notch1b<sa11236/sa11236> ZDB-PUB-180118-12
- npas4l (neuronal PAS domain protein 4 like): (absent) npas4l<m378/m378> ZDB-PUB-150825-50
- pdcd2 (programmed cell death 2): (cell accumulation ball anterior region) WT + MO2-pdcd2 ZDB-PUB-120718-38
- polr3h (polymerase (RNA) III (DNA directed) polypeptide H): (posterior region decreased amount) AB + MO1-polr3h ZDB-PUB-160507-8
- polr3k (polymerase (RNA) III (DNA directed) polypeptide K): (posterior region decreased amount) AB + MO1-polr3k ZDB-PUB-160507-8
- tbx16 (T-box transcription factor 16): (absent) tbx16<b104/b104> ZDB-PUB-991102-12
- tnnt2a (troponin T type 2a (cardiac)): (decreased functionality) AB + MO1-tnnt2a ZDB-PUB-061227-29

Phenotype: hematopoietic system
System responsible for generating hematopoietic cells.
Identifier: ZFA:0005023
Parent terms: is a anatomical system
Child terms with annotated genes: blood (450); intermediate cell mass of mesoderm (130); spleen (21); head kidney (55); ventral wall of dorsal aorta (119); rostral blood island (7); caudal hematopoietic tissue (79); hematopoietic stem cell (66)
